Organism: Caenorhabditis elegans
Source: WormEnrichr library GO Molecular Function AutoRIF Predicted zscore
Set type: genes predicted for the term from their co-expression with genes already linked to it

Genes (200):
pac-1, kin-2, nhr-1, egl-8, R06C1.6, adm-2, sad-1, unc-53, camt-1, F33G12.6, hif-1, ncr-1, nrx-1, ctbp-1, sma-9, pry-1, gpcp-1, jph-1, K09F5.6, cpna-5, cfi-1, W06H8.6, T12A7.2, plc-1, olrn-1,
T13H5.1, mef-2, kcc-2, unc-41, exc-7, ZC190.4, egl-2, C24A8.6, rbf-1, fbxl-1, unc-44, Y43F8C.3, vhp-1, akap-1, mig-39, unc-10, dlk-1, unc-103, gpb-1, unc-68, daf-4, T28D6.4, K05F1.6, nfki-1, toca-1,
klc-2, clip-1, zfp-1, DH11.5, cdh-1, acy-1, mpz-1, rgs-6, ldb-1, tub-2, B0198.3, fln-2, zfh-2, F26F12.3, plx-2, rbc-1, T23F2.2, unc-79, nlg-1, unc-18, twk-2, nep-26, egl-10, unc-1, unc-2,
kin-29, dip-2, egl-44, spv-1, cla-1, par-1, frm-7, F32B5.7, unc-51, bug-1, zag-1, miz-1, F28E10.1, unc-13, zoo-1, kpc-1, mnk-1, dep-1, wdfy-3, dys-1, rpm-1, unc-82, tax-6, sup-37, F10E7.9,
lin-17, lev-10, hlh-30, C34F6.10, dnbp-1, Y54G2A.26, pitp-1, M02E1.1, unc-70, syd-1, nep-21, ptl-1, ckr-2, F28C1.3, scd-1, ptp-1, gbb-1, klp-4, plx-1, mig-38, saeg-1, inx-1, unc-73, egl-19, nhr-88,
let-526, madd-2, sipa-1, toe-4, nca-2, unc-36, R04E5.8, fmil-1, rig-1, jac-1, max-1, unc-83, shn-1, lin-14, nhr-3, ZC443.3, W03G11.4, atgp-1, unc-7, daf-5, magi-1, ccb-1, K02A6.3, C11E4.6, spc-1,
dyn-1, dyc-1, F21D12.3, frm-3, F07C6.4, bam-2, nlr-1, unc-9, mgl-2, ist-1, gfrl-1, ptp-3, unc-80, sem-4, pef-1, egl-30, abts-3, tom-1, mlk-1, acy-3, unc-14, hda-4, lgc-39, gid-2, tps-1,
exc-5, unc-33, jnk-1, H10E21.5, jip-1, dgk-1, syg-1, F46G10.2, nep-11, che-3, kin-1, qui-1, unc-49, unc-16, pkc-1, frm-1, unc-43, pdfr-1, gpa-7, Y64G10A.7, slo-1, aex-3, tpa-1, pde-4, lin-59

Gene set: mitogen-activated protein kinase kinase binding (GO:0031434)
